Organism: Homo sapiens
Source: ChEA3 tissue library, cervix
Content: genes co-expressed with the factor in samples of this tissue

Co-expressed genes (300):
IL10RA, PECAM1, LILRB1, GLT1D1, FGL2, DOCK2, LPAR6, GIMAP4, ANGPT4, LYZ, GIMAP7, RASSF2, TLR8, C2orf76, CLNK, CD4, CORO1A, JAML, EAF2, TMSB4XP4, LRRC37A7P, FCER1A, CYTH4, FGF23, HLA-DPB1,
VMO1, CD74, SAMHD1, FCGR3A, AC016708.2, HLA-DPA1, RPS4XP2, IRF8, CSF2RB, CD84, PTPRC, ITGB2, POU2F2, PRAM1, PLAC8, PRKCB, CD1D, PIK3AP1, SINHCAFP3, TYW1B, RP11-548H18.2, RALYL, TLR1, ADA2, TNFRSF1B,
CSF1R, LST1, LCP1, NEDD4L, USP9YP3, CTSS, CXCL9, GIMAP8, XXBAC-BPG541D20.6, MAFF, ELMO1, ARHGAP25, FCGR2B, MEIKIN, F13A1, MAFB, MRPS36P1, RP11-108B14.4, CCR5, GVINP1, CD69, TNFSF13B, MGST2, C1orf162, RGS1,
RPL21P111, IGFLR1, GBP2, LAPTM5, ANKRD44, LY86, TBXAS1, C5orf58, B2M, HLA-DRB1, XXBAC-BCX360G3.2, XXBAC-BPG554J19.2, FCN1, SGK3, BDP1P, CX3CR1, HCK, RNASE6, RPL10P3, RP11-20O24.1, GMFG, NOD2, ARHGDIB, UTY, RUNX3,
FCGRT, CTC-421K24.1, SHLD1, AHDC1, CD226, AC138645.2, CLEC7A, HBB, EVI2A, QPCT, GBP1, IDO1, LPAR4, CLEC4A, PTPRE, Z97634.3, RBMY2FP, CD36, TMEM71, AC007906.1, CPPED1, MCUB, STX11, GAPT, CALCRL,
MTHFS, AFF3, TLR4, FAM133DP, APOBEC3D, RGS18, CLEC10A, SERPINB9, MS4A6A, LILRA3, HLA-DRA, RPL21P134, LILRB2, ARHGAP9, DOCK8, ABI3, CD52, GBP5, GRM3, CD48, ACY3, BST1, RPL3P9, RTN1, RPL26L1,
RTP4, CCNI2, LILRA1, PLEK, ZPR1, CKLF-CMTM1, ADAM28, HLA-DMB, CXCL13, CD209, RP3-445O10.1, GPR132, MNDA, AOAH, ANKRD22, CERKL, G0S2, ABRACL, MRLN, MXD1, RPS23P7, FERMT3, CLC, CARD16, NLRP3,
CD300E, HLA-DMA, AC010468.1, GPR183, AC017079.4, VAMP5, TPMT, OR6R2P, CMTM7, HLA-B, RNF130, CTD-2521M24.4, PSENEN, VSNL1, TMBIM4, CTAGE11P, FYB1, NCF2, WDFY4, APOBEC3G, SVBP, TRIM22, XCL2, PLBD1, RNFT1,
CD1C, RASSF5, CCDC7, ACSL1, TVP23A, S100A12, AL049794.1, IAH1, RP11-345J13.1, AIF1, SDR16C6P, SCAPER, ZNF302, SIGLEC10, AC090602.2, ZFP36, PF4, SLA, CD3D, RPS20P24, GIMAP5, CYTIP, HLA-DRB3, CD200R1, RP11-448G4.2,
IL1RN, QTMAN, CFP, ARHGEF6, CPB1, CD58, ITSN2, RPL21P107, SLC7A7, RPL21P4, CD300LF, HMGB1P11, ASGR2, CYP4F8, ITGAX, SDHD, NEUROD2, GRK3, LAIR1, POU5F1, CD53, SH2D1B, ZEB2, VNN2, RP11-708L7.7,
COMMD6, KCNA2, CCNH, MYO1F, ATAD3C, SPRR2E, AC092155.1, TYROBP, HAVCR2, STAP1, LSM6, CASP1, HLA-F, CTD-2287O16.1, ATP5F1A, MAP3K13, SYK, UBE2L6, AK6, RPS18P13, TAPBP, TLR2, GBP4, CYSLTR2, SELENOK,
CD86, SS18L2, RP11-139K1.2, FPR3, CHST7, S100A8, CLEC12A, CYBB, CAMK2B, PAOX, FRG1EP, P2RX4, CSF3R, FBXO36, ESCO1, AC073055.2, DNAJC15, LSM3, CD2, GNG10, DAPP1, DPH3, CLEC4E, MMP13, TRAF1

Transcription factor: IKZF1 (IKAROS family zinc finger 1)
